FNDC8 (Homo sapiens): relations recorded in MSigDB transcription factor motif sets

FNDC8 has its expression controlled by ELK1; REPIN1.